# alkenylglycerophosphocholine hydrolase activity

Organism: Drosophila melanogaster
Source: Gene Ontology annotations
Aspect: molecular function
Evidence codes: IEA electronic annotation; ISS sequence or structural similarity

Catalysis of the reaction: H2O + 1-(1-alkenyl)-sn-glycero-3-phosphocholine = L-1-glycero-3-phosphocholine + an aldehyde.

Genes annotated directly (1):
- CG7582 (uncharacterized protein): enables, IEA; ISS

Identifier: GO:0047408
Parent terms: is a ether hydrolase activity
